Disease: Coffin-Siris syndrome 6
Species: Caenorhabditis elegans
Database: Alliance of Genome Resources disease annotations
Description: A Coffin-Siris syndrome that is characterized by short stature, sparse hair, mild to severe intellectual disability, coarse facial features, and variable behavioral anomalies and that has material basis in heterozygous mutation in the ARID2 gene on chromosome 12q12.
Identifier: DOID:0080297
Synonyms: ARID2-RELATED BAFOPATHY; ARID2-RELATED CONDITION; ARID2-RELATED DISORDERS; CSS6
Parent terms: is a Coffin-Siris syndrome
Evidence codes: IEA electronic annotation

Associated genes (1):
- swsn-7 (ARID domain-containing protein;SWI/SNF chromatin remodeling complex subunit swsn-7): implicated via orthology, IEA based on ARID2 (Hsa)
